Organism: Homo sapiens
Source: Enrichr library Enrichr Users Contributed Lists 2020
Set type: gene lists contributed by users
Resource: https://maayanlab.cloud/Enrichr

Genes (141):
- ACTA1 (actin alpha 1, skeletal muscle)
- ADAMTS7 (ADAM metallopeptidase with thrombospondin type 1 motif 7)
- ADGRF1 (adhesion G protein-coupled receptor F1)
- ADORA3 (adenosine A3 receptor)
- AHSA1 (activator of HSP90 ATPase activity 1)
- AHSG (alpha 2-HS glycoprotein)
- ANGPTL3 (angiopoietin like 3)
- APLF (aprataxin and PNKP like factor)
- AQP5 (aquaporin 5)
- ARL14EPL (ARF like GTPase 14 effector protein like)
- ASAH2 (N-acylsphingosine amidohydrolase 2)
- C4A (complement C4A (Chido/Rodgers blood group))
- C4B (complement C4B (Chido/Rodgers blood group))
- C4B_2 (complement component 4B (Chido/Rodgers blood group), copy 2)
- C5 (complement C5)
- C7 (complement C7)
- CBLN3 (cerebellin 3 precursor)
- CBLN4 (cerebellin 4 precursor)
- CCK (cholecystokinin)
- CD276 (CD276 molecule)
- CD4 (CD4 molecule)
- CDH3 (cadherin 3)
- CFP (complement factor properdin)
- CHODL (chondrolectin)
- CHRNA5 (cholinergic receptor nicotinic alpha 5 subunit)
- CLCA1 (chloride channel accessory 1)
- CLEC4F (C-type lectin domain family 4 member F)
- CMTM8 (CKLF like MARVEL transmembrane domain containing 8)
- CRACR2A (calcium release activated channel regulator 2A)
- CRTAC1 (cartilage acidic protein 1)
- CRYBA4 (crystallin beta A4)
- CSDC2 (cold shock domain containing C2)
- CSPG5 (chondroitin sulfate proteoglycan 5)
- CSRP3 (cysteine and glycine rich protein 3)
- CYP2C18 (cytochrome P450 family 2 subfamily C member 18)
- CYP2C19 (cytochrome P450 family 2 subfamily C member 19)
- CYP2C9 (cytochrome P450 family 2 subfamily C member 9)
- DAGLA (diacylglycerol lipase alpha)
- DCDC2C (doublecortin domain containing 2C)
- DGAT2 (diacylglycerol O-acyltransferase 2)
- DNAH10 (dynein axonemal heavy chain 10)
- DRD3 (dopamine receptor D3)
- DTX3L (deltex E3 ubiquitin ligase 3L)
- ECM1 (extracellular matrix protein 1)
- ELANE (elastase, neutrophil expressed)
- ESPNL (espin like)
- F13A1 (coagulation factor XIII A chain)
- F2RL2 (coagulation factor II thrombin receptor like 2)
- F7 (coagulation factor VII)
- FABP12 (fatty acid binding protein 12)
- FADS2 (fatty acid desaturase 2)
- FAH (fumarylacetoacetate hydrolase)
- FAM161A (FAM161 centrosomal protein A)
- FCAMR (Fc alpha and mu receptor)
- GGACT (gamma-glutamylamine cyclotransferase)
- GIMAP6 (GTPase, IMAP family member 6)
- GP2 (glycoprotein 2)
- GPR19 (G protein-coupled receptor 19)
- GPX7 (glutathione peroxidase 7)
- GRB14 (growth factor receptor bound protein 14)
- GRID2 (glutamate ionotropic receptor delta type subunit 2)
- GRIK4 (glutamate ionotropic receptor kainate type subunit 4)
- GRIN2B (glutamate ionotropic receptor NMDA type subunit 2B)
- GRM1 (glutamate metabotropic receptor 1)
- GTSF1L (gametocyte specific factor 1 like)
- GUCA1A (guanylate cyclase activator 1A)
- GUCA1ANB-GUCA1A (GUCA1ANB-GUCA1A readthrough)
- GYS2 (glycogen synthase 2)
- HAAO (3-hydroxyanthranilate 3,4-dioxygenase)
- HAUS1 (HAUS augmin like complex subunit 1)
- HIPK1 (homeodomain interacting protein kinase 1)
- HLA-DQA1 (major histocompatibility complex, class II, DQ alpha 1)
- HLA-DQA2 (major histocompatibility complex, class II, DQ alpha 2)
- IFI44L (interferon induced protein 44 like)
- IQCC (IQ motif containing C)
- KCNJ13 (potassium inwardly rectifying channel subfamily J member 13)
- KIAA0930 (KIAA0930)
- LRAT (lecithin retinol acyltransferase)
- LTF (lactotransferrin)
- LY86 (lymphocyte antigen 86)
- LYPD8 (LY6/PLAUR domain containing 8)
- MBOAT4 (membrane bound ghrelin O-acyltransferase MBOAT4)
- METTL21C (methyltransferase 21C, AARS1 lysine)
- MR1 (major histocompatibility complex, class I-related)
- MTERF4 (mitochondrial transcription termination factor 4)
- MX1 (MX dynamin like GTPase 1)
- MX2 (MX dynamin like GTPase 2)
- NETO1 (neuropilin and tolloid like 1)
- NPHS1 (NPHS1 adhesion molecule, nephrin)
- NPHS2 (NPHS2 stomatin family member, podocin)
- NR1I3 (nuclear receptor subfamily 1 group I member 3)
- OTC (ornithine transcarbamylase)
- OTOA (otoancorin)
- P3H3 (prolyl 3-hydroxylase 3)
- PANX2 (pannexin 2)
- PCDH1 (protocadherin 1)
- PDE1A (phosphodiesterase 1A)
- PHYHD1 (phytanoyl-CoA dioxygenase domain containing 1)
- PLD1 (phospholipase D1)
- PLPPR2 (phospholipid phosphatase related 2)
- POMC (proopiomelanocortin)
- PPEF1 (protein phosphatase with EF-hand domain 1)
- PRSS56 (serine protease 56)
- PYGL (glycogen phosphorylase L)
- REG1A (regenerating family member 1 alpha)
- REG1B (regenerating family member 1 beta)
- RETSAT (retinol saturase)
- RMI2 (RecQ mediated genome instability 2)
- SEC16B (SEC16 homolog B, endoplasmic reticulum export factor)
- SELENOM (selenoprotein M)
- SERPINH1 (serpin family H member 1)
- SIGLEC1 (sialic acid binding Ig like lectin 1)
- SIGLEC24P (sialic acid binding Ig like lectin 24, pseudogene)
- SIGLECL1 (SIGLEC family like 1)
- SLAIN1 (SLAIN family member 1)
- SLC13A4 (solute carrier family 13 member 4)
- SLC1A2 (solute carrier family 1 member 2)
- SLC22A13 (solute carrier family 22 member 13)
- SLC35F1 (solute carrier family 35 member F1)
- SLC38A11 (solute carrier family 38 member 11)
- SLC45A1 (solute carrier family 45 member 1)
- SNTG2 (syntrophin gamma 2)
- SNU13 (small nuclear ribonucleoprotein 13)
- SOWAHC (sosondowah ankyrin repeat domain family member C)
- SPATA1 (spermatogenesis associated 1)
- SPX (spexin hormone)
- SQLE (squalene epoxidase)
- STARD5 (StAR related lipid transfer domain containing 5)
- SUSD5 (sushi domain containing 5)
- SYT14 (synaptotagmin 14)
- TACR1 (tachykinin receptor 1)
- TENM1 (teneurin transmembrane protein 1)
- THAP3 (THAP domain containing 3)
- TMEM184B (transmembrane protein 184B)
- TYRP1 (tyrosinase related protein 1)
- VIP (vasoactive intestinal peptide)
- XKR8 (XK related 8)
- ZAN (zonadhesin)
- ZBED6 (zinc finger BED-type containing 6)
- ZNF280D (zinc finger protein 280D)
- ZWILCH (zwilch kinetochore protein)

Gene set: genes with log2fold change >1.5 in il4 VS wt gills comparison
